Organism: Homo sapiens
Source: Harmonizome dataset Pathway Commons Protein-Protein Interactions
Set type: interacting protein
Association: protein-protein associations from low-throughput or high-throughput protein-protein interaction data
Measurement: association by data aggregation

Genes (609):
DDX42, PCBP1, SMC1A, RNF17, UNC45A, TLN2, RBM7, DYNC1LI2, PARVA, MYBBP1A, TSG101, UBA5, FUS, PSMD3, UBE2I, H3-4, MVP, RFC3, CWC15, H2AC1, KPNA2, DYNC1LI1, HNRNPC, TRIM24, PPP2R1A,
PPFIA1, U2AF2, TLN1, RIF1, AP1B1, CDC23, MBD2, VIM, MAP2K4, U2SURP, NFIC, DDX17, ANLN, TOPBP1, NUDC, CHD8, MYH9, PFKP, BCL7A, EIF4G2, DDX47, MDM2, YWHAE, NDC80, ARHGEF1,
STAT3, DSP, NPM1, PRDM16, SPTAN1, GULP1, PRCC, PTBP2, DVL1, FANCD2, THYN1, RBFOX2, DDB1, MED4, EIF2D, KPNB1, NUP107, CCT2, PRKAR1A, SF3A1, ZNF462, SART1, ZBTB7A, ERAL1, BTBD2,
SP1, SF3B2, U2AF1, HMGB3, PKNOX1, SSUH2, SREK1, MYC, CAPZA1, INTS1, TFAP4, BARD1, PKN2, AKAP8, HNRNPA2B1, MAP2K7, DYNC1H1, SMN2, RAD18, GTF3C2, PDLIM7, ACTL6A, GAPDH, UBE2M, KIF2C,
TUBGCP4, SRP68, EHMT2, POLD1, PRPF19, PSMC6, UBP1, IPO7, CTNNA1, TRMT1L, SNRPD1, HSP90B1, SS18, MIDEAS, HNRNPK, USP24, FAF1, RAVER1, TRIM21, PRPF3, STK24, HELLS, H4C6, EIF5B, PCBD1,
DOCK8, LIMS1, MED12L, ABCF1, EWSR1, TRIP13, SNRPA, RFC5, KNL1, PAK4, DDX39A, PUM1, H2BC21, RACGAP1, VPS33A, DDX5, SRP54, MTCL3, MAD1L1, CNOT3, SMC4, SMARCC2, USO1, GTF2I, PARP2,
SMARCA4, CCT3, NIPBL, CDC20, ENAH, SF3B3, SFI1, RFC2, APEX1, RBM4, NFATC2, ETF1, CARD10, TUBA1C, SMARCC1, COPG1, SCRIB, CDK9, ARHGEF2, LMO7, MAP7, CNOT10, RNF32-DT, TIAL1, RAD50,
ECT2, EHMT1, ARID1B, TUBGCP2, EPS8L2, SEH1L, AURKB, EXOC7, SNRNP40, EPB41L3, MTREX, ILF2, POLR3D, EP300, CCT8, SNX2, EEF1A1, TBL1XR1, HAP1, RFX5, SMCHD1, TRIM28, XPO5, SEC24C, RBMX,
CLINT1, BZW1, DOCK5, PTBP1, COPG2, PPP6R3, BCAS2, SERPINB9, DDX3X, RBBP5, HDLBP, VRK1, EIF4A2, NR2F1, HNRNPU, TNFAIP2, SMC3, DDX6, WDR33, PSMC5, ZZZ3, SNX12, AFG2A, IPO9, PRPF6,
SHROOM3, DCTN2, VPS36, SUMO2, ELAVL1, PTBP3, HSP90AA1, CSTF3, LMNA, HNRNPM, TFCP2L1, PCNA, RPS13, SMARCD1, MYO15B, MED12, EXOC5, GNAS, GPS2, TERF2, RALY, EIF4A1, GTF3C5, NAV3, MDC1,
EPPK1, GEMIN4, ROCK2, CHD7, COPB2, BID, H2AC13, LAS1L, CDC5L, NSF, RPS6KB2, PHF10, NEFL, PSMC4, UPF2, FEN1, PSMD13, SEPTIN9, ARGLU1, NONO, POLR1C, CEP126, UPF1, RPS6KA4, PBRM1,
CNOT1, VPS51, KIF21A, EIF3G, HSPD1, RCOR1, NR2F2, SAP130, PLEC, CHEK1, TUBB, HSP90AB1, SRSF4, FHOD1, EIF2B4, H3C15, IPO5, INTS3, TMOD3, PSMC3, RFX1, LENG9, ELP1, RTCB, HSPA6,
HPF1, DDX39B, EIF4A3, RANBP2, ARID2, TANC2, TWF1, RPL24, CDKN2AIP, MACF1, CHD1L, NUP155, IQGAP1, TARDBP, CPSF7, BRCA1, NCAPD2, FANCI, CABIN1, THRAP3, HMGB2, ESRRA, LRRC1, ANAPC1, ACTR2,
INTS8, EXOSC10, ANAPC2, CNOT12, HSPA8, RBM17, AHNAK, NUDT21, STAG2, USF2, FERMT1, NRG1, WDR18, NUF2, AGR2, TCP1, CUL1, TUBB4B, HSPB1, RPL13, DRG1, MPP2, HIC2, CDC16, ACTR1A,
PARP1, FASN, BAZ1A, HLTF, KHDRBS1, KDM1A, GMPS, SPTBN1, DPF2, INTS6, GNB3, MED16, HUWE1, DIAPH1, RANGAP1, ETV6, SEC23A, CTCF, RBM45, TRRAP, NF1, MTA2, ARID1A, RUVBL2, ACTB,
SUMO1, RPL31, SMARCD3, NCAPH, DEPDC7, NUP93, WRNIP1, TAF15, EDC4, ZHX3, UBE2S, ANXA7, CAPG, RAN, PCBP2, PSTPIP2, DDX41, EIF2S3, BRD4, SETX, SMARCAD1, COPS5, PNN, ZNF335, PARVB,
POU2F1, GOLGB1, S100A8, CDC73, RPLP0, SIN3A, SENP3, SRSF7, SCYL2, SMARCB1, CCT5, ABCF3, UCHL5, CDC27, MELK, PFKM, RBBP4, NELFB, SRSF1, SF3B1, PLK1, PRPF8, KANSL1, SPEN, LRWD1,
YEATS4, SMC2, MRE11, TUBA4A, SNRNP200, ZC3HC1, MATR3, SUGT1, TFCP2, MAGEE2, MSH2, CLOCK, HSPA12A, TTF2, CSE1L, NFKB2, ERCC1, PHGDH, PCNT, HSPA5, PSMD1, POLE2, HNRNPUL1, DNM2, OXSR1,
HIP1R, FTH1, TUBG1, DMAP1, TUBGCP3, ZNF638, EHD1, STAB1, DIDO1, TNPO1, THAP1, SNRNP70, BUB1B, SNAPC4, DNM1L, HDAC2, NAT10, CCT7, TP53, USP39, CHERP, HBS1L, PELO, CTNND1, HMGB1,
SMARCA5, CKAP5, RUVBL1, SNRPA1, UHRF2, BRD2, SFPQ, SYMPK, RPL22, SHC1, GATAD2A, YLPM1, PAFAH1B3, ANXA11, TERF2IP, PRP4K, SRRM1, SCAF8, TRUB1, HNRNPH1, COPA, CLASP1, ARCN1, EXOC2, TRAP1,
HIRA, IRF2, EHD4, H3C2, CPSF2, MDN1, ARFIP1, RFC4, USP10, NSUN5, GSDME, COPB1, H2BC1, GEMIN6, CTBP1, RNF130, NIBAN2, NFIA, DDX19A, SNW1, KIF11, SRP72, BUB3, SMARCD2, PRKDC,
ITPK1, WIZ, ORC2, BUB1, ANAPC7, PICALM, PSMD11, GCN1, SIN3B, XRN2, PLRG1, NBN, PPP1CA, PSMC2, ERCC6L, BHLHE40, ZBTB7C, BCLAF1, CCT4, MSH6, DNAJA1, RBM39, NR2F6, PPM1D, DNTTIP1,
NGEF, SF3A3, TPR, LRIF1, EXOC4, SP3, TAF5L, CCNB1, CHRAC1, PSMC1, RBBP7, BRD8, RPLP1, KIF4A, DTYMK, EFTUD2, POLR3E, ADNP, SUPT16H, DDX19B, MARK2, VPS33B, ORC3, BTAF1, ZBTB7B,
HDAC1, BCL7B, YEATS2, UMPS, BCL7C, PSMD2, TPX2, HAUS7, TMPO, SNRPD3, PSMD12, EIF3I, INO80E, RXRB, UBE2N, CCT6A, NACC1, HNRNPF, SF3A2, EIF3B, CPSF3, MTA3, LRRC40, GTPBP1, UBC,
SNRPE, NCOR1, UBL4A, PTPN13, SMARCE1, LAMA4, ELF2, BRD3, UBN1

Set: BRD7
bromodomain containing 7. This gene encodes a protein which is a member of the bromodomain-containing protein family. The product of this gene has been identified as a component of one form of the SWI/SNF chromatin remodeling complex, and as a protein which interacts with p53 and is required for p53-dependent oncogene-induced senescence which prevents tumor growth. Pseudogenes have been described on chromosomes 2, 3, 6, 13 and 14. Alternative splicing results in multiple transcript variants. [provided by RefSeq, Jul 2010] (NCBI Entrez Gene Database, 29117)
Link: http://www.ncbi.nlm.nih.gov/gene/29117
